decreased lipid droplet localization to prospore membrane leading edge
Schizosaccharomyces pombe, PomBase single-locus phenotype annotations

A cellular process phenotype in which the localization of lipid droplets to the prospore membrane occurs to a lower extent than normal.

Identifier: FYPO:0006051
Synonyms: decreased lipid droplet localization to forespore membrane leading edge; decreased lipid droplet localization to FSM leading edge; decreased lipid particle localization to prospore membrane leading edge; reduced lipid droplet localization to prospore membrane leading edge
Parent terms: is a abnormal membrane organization during vegetative growth; is a abnormal cellular component assembly during vegetative growth; is a abnormal prospore membrane formation

Genes whose perturbation gives this phenotype (2):
- mcp4 (protein Mcp4/Mug101): mcp4delta (deletion, microscopy) PMID:28011631
- spo13 (protein Spo13): spo13delta (deletion, microscopy) PMID:28011631
